Organism: Homo sapiens
Source: ChEA3 tissue library, liver
Content: genes co-expressed with the factor in samples of this tissue

Co-expressed genes (300):
GZMK, RGS1, ARHGAP9, TRBJ1-3, DUSP1, CXCR6, CTD-2320J21.1, DUSP2, TRBJ1-1, RP11-1094M14.7, IFNL1, TRBJ1-4, AOAH, EOMES, RP11-452K12.6, CD69, TRBJ1-2, KLRB1, RP4-738P11.4, CCL3, KLRC1, CD160, CTC-550B14.10, TOMM20P2, TRGV9,
GZMOP, CD3E, FTH1P22, TRBJ1-6, TRAJ48, RP11-167N4.4, SLC4A10, IGHV1OR15-1, RP11-294C11.4, BTBD6P1, TRGJP2, ACAP1, RP11-848P1.7, STK17A, RPL38P4, SIGLEC7, TRBVA, XCL1, TRDJ1, TRBJ2-3, COLQ, RPL29P29, TRBJ2-4, KLRC3, ALOX5AP,
MYBL1, NLRC3, PWWP2AP1, PTGDR, MATK, TRGJP1, TRBC1, CD96, IKZF3, AC004824.1, AC004824.2, TRDJ4, IL2RB, TMIGD2, CMC1, TOX, TRBJ2-2P, TMEM247, TRBVB, LCK, RP11-23J18.1, PSTPIP1, KLRF1, DENND2D, SLAMF6,
SASH3, PYHIN1, FCMR, GIMAP6, LAT2, PTPN22, BTG1, PRKCH, RP11-1252D15.1, PVRIG, HMGB3P32, IL16, PPP1R15A, FASLG, H3-3B, RP4-742C19.12, LY9, PARP8, TRBJ1-5, TAGAP, SRSF7, CD244, SH2D1A, LAX1, YPEL1,
PIK3CD, SYTL3, TIGIT, PTPRC, IL23R, KLRK1, HNRNPA1P70, PITPNC1, CARD17P, STAT4, FYN, WBP1LP1, XCL2, NFKBIA, TRAJ49, IFNG, GIMAP1-GIMAP5, TRGV10, TRAJ43, BCORP1, RP11-95M15.2, MYLIP, RCBTB2, CXCR4, RPL21P38,
IL12RB2, FGD3, RASSF5, TXK, PTGER4, RP11-277P12.6, SAMD3, LPXN, SIGLEC17P, BET1P1, TSC22D3, GPR171, RP11-705C15.2, RP11-282M24.1, RHOH, CCL4, RUNX2, GPR68, IPCEF1, CDK5R1, KLRC2, ARHGAP45, CARMIL2, RP11-548K12.5, CYRIB,
RASAL3, UBASH3A, SIPA1, ADGRE5, PTPRCAP, FSD1, NCR1, RP11-46H11.2, TRGV7, PIK3IP1, TRBJ2-1, RASA2, KIR3DP1, ZDHHC20P1, KLRD1, WDSUB1, RASGRP1, PTPN4, TNFSF8, P2RX5, SH2D1B, ZFP36, TRGC2, CYTIP, TRAJ47,
TRGV8, PDE7A, JUNB, KRT73, TRDJ2, SRSF5, SLFN12L, IER2, SEPTIN2P1, ZFP36L2, TCIRG1, SIRPG, KRTAP16-1, RASSF1, APOBEC3G, CD7, TRBJ2-2, YWHAQP6, CLDND1, TMC8, SLAMF7, DEF6, TRAF3IP3, APBA2, TRGJP,
BTG2, CD2, ARAP2, KLRC4-KLRK1, DDX5, AC013264.1, CTD-2525I3.8, TRDC, INPP4A, PARVG, INPP5D, KIR2DL2, RCSD1, RGS2, ETS1, IRF8, GIMAP1, TMSB10P1, RAC2, KIR2DL4, SPRY2, SLC20A1P2, RP11-553L6.3, GZMA, TBCC,
SYNRG, CD247, CCDC69, BIN2P2, AC079199.2, RP11-566K19.11, RP11-403I13.10, USP28, RP4-738P11.3, SYK, CTD-3073N11.5, RP11-409K20.7, TRBJ2-7, YWHAEP3, NCR2, PEBP1P3, TBC1D10C, DENND1C, ANXA2R, RP11-354B3.1, GNGT2, NCR3, STK17B, LRIT2, SEPTIN1,
LCP1, STK10, RPL36P20, TRAJ46, CARD11, SACM1L, RP11-402J7.2, TRGC1, IKZF1, CTC-303L1.1, E2F3P1, DNAJB1, GIMAP7, TRAT1, ITK, NSMCE3, TRBJ2-5, PIK3R5, HSPA6, ID2, PPP1R16B, TRAJ60, TRBC2, LSP1P1, SLA,
JAKMIP1, TRAJ44, RP11-493E3.2, PTGER2, LINGO3, RESF1, CD38, ARID5A, FGR, IL27RA, GFI1, RPL18AP15, TRAJ42, RP11-170L3.2, PLEKHF1, KLF6, TRAJ39, CLEC2B, GU182338.2, GU182360.3, JAK1, AC024361.1, PMAIP1, TRGJ1, TRGJ2

Transcription factor: FOS (Fos proto-oncogene, AP-1 transcription factor subunit)
